# type III intermediate filament (GO:0045098)

Organism: Rattus norvegicus
Source: miEAA, GO Annotations indirect mature

microRNAs (13):
- rno-miR-223-3p
- rno-miR-129-5p
- rno-miR-92a-3p
- rno-let-7c-5p
- rno-miR-138-5p
- rno-miR-185-5p
- rno-miR-378a-5p
- rno-let-7d-3p
- rno-let-7a-5p
- rno-let-7i-5p
- rno-let-7b-5p
- rno-miR-320-3p
- rno-miR-382-5p
